Regulator (lncRNA or gene): FGF13 (fibroblast growth factor 13)
Species: Homo sapiens
Database: LncTarD

Negatively regulated targets (1):
- MRLN (myoregulin): Periodontitis, cell proliferation(+); PMID 31378921
